Disease: Wernicke-Korsakoff syndrome
Species: Xenopus laevis
Database: Alliance of Genome Resources disease annotations
Description: A nutritional deficiency disease that is characterized by ophthalmoplegia, ataxia, change in mental status and acute onset of severe memory impairment without any dysfunction in intellectual abilities, and has material basis in thiamine deficiency.
Identifier: DOID:10915
Synonyms: alcohol-induced encephalopathy; Korsakoff's amnesic syndrome; Korsakoff's psychosis; Korsakoff's syndrome; Korsakoff Psychosis; Korsakoff syndrome
Parent terms: is a thiamine deficiency disease; is a Memory Disorders; is a Alcohol Amnestic Disorder
Evidence codes: IEA electronic annotation

Associated genes (4):
- avp.L (arginine vasopressin L homeolog): marker via orthology, IEA based on AVP (Hsa)
- avp.S (arginine vasopressin S homeolog): marker via orthology, IEA based on AVP (Hsa)
- pomc.L (proopiomelanocortin L homeolog): marker via orthology, IEA based on POMC (Hsa)
- pomc.S (proopiomelanocortin S homeolog): marker via orthology, IEA based on POMC (Hsa)
